# long-chain fatty acid transport

Organism: Gallus gallus
Source: Gene Ontology annotations
Aspect: biological process
Evidence codes: IBA biological aspect of ancestor; IEA electronic annotation; TAS traceable author statement

The directed movement of a long-chain fatty acid into, out of or within a cell, or between cells, by means of some agent such as a transporter or pore. A long-chain fatty acid has an aliphatic tail containing 13 to 22 carbons.

Genes annotated directly (3):
- FABP: involved in, IBA
- FABP3 (fatty acid binding protein 3): involved in, IBA
- EXFABP (extracellular fatty acid-binding protein): involved in, TAS PMID:12479589

Genes annotated directly: involved in, IEA (5):
- CD36 (CD36 molecule)
- CPT2 (carnitine palmitoyltransferase 2)
- FABP4 (fatty acid binding protein 4)
- MFSD2A (major facilitator superfamily domain containing 2A)
- SLC27A1 (solute carrier family 27 member 1)

Further genes annotated to more specific terms (25):
A0A8V0ZHX9, A0A8V0ZLT6, A0A8V1A6N8, ABCD2, ABCD3, ABCD4, ACSL1, DRD2, DRD4, NMUR2, OC90, PLA2G10, PLA2G10L, PLA2G12A, PLA2G12B, PLA2G2A, PLA2G2E, PLA2G4A, PLA2G5, PROCA1, RPS6KB1, SLC25A20, SLC27A2, SLC27A6, SLC2A1

Identifier: GO:0015909
Parent terms: is a fatty acid transport
Child terms with annotated genes: carnitine shuttle (2); long-chain fatty acid import into peroxisome (3); long-chain fatty acid import into cell (7); arachidonate transport (16)
